Organism: Mus musculus
Source: Mouse Genome Informatics, Mammalian Phenotype annotations of single-gene genotypes

Genes whose perturbation gives this phenotype (10):
- Apoe (apolipoprotein E): Apoe<tm1Unc>/Apoe<tm1Unc> PMID:26368306; Apoe<tm2(APOE*3)Mae>/Apoe<tm2(APOE*3)Mae> PMID:10359567; Apoe<tm4Mae>/Apoe<tm4Mae> PMID:17275002
- Csf1 (colony stimulating factor 1 (macrophage)): Csf1<op>/Csf1<op> PMID:9137093
- Dennd5b (DENN domain containing 5B): Dennd5b<em1Smgo>/Dennd5b<em1Smgo> PMID:30837651
- Hps4 (HPS4, biogenesis of lysosomal organelles complex 3 subunit 2): Hps4<le>/Hps4<le> PMID:2369371
- Hps5 (HPS5, biogenesis of lysosomal organelles complex 2 subunit 2): Hps5<ru2-mr>/Hps5<ru2-mr> PMID:2369371
- Olr1 (oxidized low density lipoprotein (lectin-like) receptor 1): Olr1<tm1Meht>/Olr1<tm1Meht> PMID:17478727
- Pla2g15 (phospholipase A2, group XV): Pla2g15<tm1Ytan>/Pla2g15<tm1Ytan> PMID:15781238
- Shc1 (src homology 2 domain-containing transforming protein C1): Shc1<tm1Pgp>/Shc1<tm1Pgp> PMID:12571362
- Spp1 (secreted phosphoprotein 1): Spp1<tm1Blh>/Spp1<tm1Blh> PMID:14597759
- Tnfsf4 (tumor necrosis factor (ligand) superfamily, member 4): Tnfsf4<Ath1-SPRET/EiJ>/Tnfsf4<Ath1-SPRET/EiJ> PMID:12420131; Tnfsf4<Ath1-BALB/cJ>/? PMID:3473481

Phenotype: decreased susceptibility to atherosclerosis
less likely than normal to develop thickening and loss of elasticity of arterial walls, involving lipid deposition and thickening of intimal layers within arteries
Identifier: MP:0005341
Synonyms: increased resistance to atherosclerosis; reduced susceptibility to atherosclerosis
Parent terms: is a abnormal susceptibility to atherosclerosis
